Organism: Homo sapiens
Source: GenCC gene-disease validity submissions

Genes (1):
- GLE1 (GLE1 RNA export mediator): strong (autosomal recessive, Labcorp Genetics (formerly Invitae)) PMID:1820449 PMID:18204449; supportive (autosomal recessive, Orphanet) PMID:18204449; strong (autosomal recessive, PanelApp Australia) PMID:18204449 PMID:22357925; definitive (autosomal recessive, Natera)

Disease: lethal congenital contracture syndrome 1
Identifier: MONDO:0009670
